axonemal dynein complex
Macaca mulatta, Gene Ontology annotations

A dynein complex found in eukaryotic cilia and flagella; the motor domain heads interact with adjacent microtubules to generate a sliding force which is converted to a bending motion.

Identifier: GO:0005858
Parent terms: is a dynein complex; part of axoneme
Child terms with annotated genes: inner dynein arm (6); outer dynein arm (8)
Aspect: cellular component
Evidence codes: IBA biological aspect of ancestor; IEA electronic annotation

Genes annotated directly (1):
- DNAI4 (dynein axonemal intermediate chain 4): part of, IBA; IEA

Genes annotated directly: part of, IEA (5):
DRC2, SELENOI, DNAI3, DNAH5, DNAI2

Further genes annotated to more specific terms (11):
DNAH8, DNAH2, DNAAF19, DYNC1I2, DNAH9, DNHD1, DNAI1, NME8, DNAH3, DNAH1, DNAH7
